# IGROV-1

Organism: Homo sapiens
Source: Harmonizome dataset COSMIC Cell Line Gene CNV Profiles
Set type: cell line
Association: gene-cell line associations by copy number variation of gene across cell lines
Measurement: copy number variation by microarray

Low copy number (2):
EPHA6, MACROD2
